Organism: Homo sapiens
Source: Alliance of Genome Resources disease annotations
Evidence codes: IAGP association of genotype and phenotype; IEA electronic annotation

Associated genes (2):
- FERMT3 (FERM domain containing kindlin 3): implicated, IAGP PMID:19234463; IAGP | implicated via orthology, IEA based on Fermt3 (Mmu)
- RASGRP2 (RAS guanyl releasing protein 2): implicated via orthology, IEA based on Rasgrp2 (Mmu)

Disease: leukocyte adhesion deficiency 3
A leukocyte adhesion deficiency that is characterized by a defect in beta integrins 1, 2, and 3; which impairs the integrin activation cascade and has material basis in mutation in FERMT3 gene on chromosome 11q12.
Identifier: DOID:0110912
Synonyms: IADD; integrin activation deficiency disease; LAD1V; LAD1 variant; LAD3; leukocyte adhesion deficiency 1 variant
Parent terms: is a leukocyte adhesion deficiency
